Organism: Candida parapsilosis CDC317
Source: Gene Ontology annotations
Aspect: biological process
Evidence codes: IEA electronic annotation

Genes annotated directly: acts upstream of or within, IEA (4):
CPAR2_700340, XOG1, ACF2, ENG1

GO term: mating projection tip cell wall disassembly
Any fungal-type cell wall disassembly that is involved in conjugation with cellular fusion, where the cell wall is locally disassembled to enable conjugation with cellular fusion.
Identifier: GO:1904541
Synonyms: fungal-type cell wall disassembly involved in conjugation with cellular fusion
Parent terms: is a fungal-type cell wall disassembly; part of conjugation with cellular fusion
